Organism: Homo sapiens
Source: Gene Ontology annotations
Aspect: cellular component
Evidence codes: IEA electronic annotation

Genes annotated directly (1):
- PKHD1L1 (PKHD1 like 1): located in, IEA

GO term: stereocilium coat
A glycocalyx on the the endolymphatic surface of a cochlear hair cell that coats the external surface of each stereocilium and maintains a small distance between adjacent stereocilia in the bundle.
Identifier: GO:0120234
Synonyms: stereocilium glycocalyx
Parent terms: is a glycocalyx
